Organism: Danio rerio
Source: Gene Ontology annotations
Aspect: molecular function
Evidence codes: IEA electronic annotation

Genes annotated directly (1):
- mcur1 (mitochondrial calcium uniporter regulator 1): enables, IEA

GO term: isocitrate dehydrogenase (NAD+) activity
Catalysis of the reaction: isocitrate + NAD+ = 2-oxoglutarate + CO2 + NADH.
Identifier: GO:0004449
Synonyms: isocitrate dehydrogenase (NAD) activity; isocitrate:NAD+ oxidoreductase (decarboxylating); NAD dependent isocitrate dehydrogenase activity; NAD isocitrate dehydrogenase activity; NAD isocitric dehydrogenase activity; NAD-linked isocitrate dehydrogenase activity
Parent terms: is a isocitrate dehydrogenase [NAD(P)+] activity
